Gene set: GOBP_COPII_COATED_VESICLE_BUDDING
Species: Mus musculus
Database: MSigDB 2026.2.Mm, GO biological process
Description: COPII-coated vesicle budding
Exact source: GO:0090114

Members (41):
Pef1, Sec31a, Surf4, Cul3, Sec23a, Pdcd6, Trappc12, Sar1b, Trappc2l, Mapk15, Vapa, Tbc1d20, Sec24a, Mia2, Klhl12, Trappc1, Sec23b, Trappc11, Sec24d, Trappc2, Trappc5, Sec24c, Preb, Trappc4, Vapb,
Lrrk2, Sec13, Tmed2, Trappc6a, Sec16a, Scap, Trappc3, Sec24b, Sec31b, Rab1a, Cideb, Mia3, Insig1, Trappc8, Tfg, Sar1a
